# HULC complex

Organism: Candida albicans SC5314
Source: Gene Ontology annotations
Aspect: cellular component
Evidence codes: IBA biological aspect of ancestor; IEA electronic annotation

A ubiquitin ligase complex that contains two RING finger proteins, which have ubiquitin ligase activity, in addition to a protein with ubiquitin-conjugating enzyme activity; catalyzes the ubiquitination of histone H2B at lysine 119 (or the equivalent residue). In Schizosaccharomyces the subunits are Rhp6, Shf1, Brl2/Rfp1 and Brl1/Rfp2.

Genes annotated directly (2):
- BRE1 (E3 ubiquitin-protein ligase): part of, IEA; IBA
- RAD6 (E2 ubiquitin-conjugating protein): part of, IEA; IBA

Identifier: GO:0033503
Parent terms: is a ubiquitin ligase complex; is a ubiquitin conjugating enzyme complex; part of chromatin
